SOX7 human tf ARCHS4 coexpression
Homo sapiens, Enrichr library ARCHS4 TFs Coexp

Set type: genes whose expression correlates most with the named gene across public RNA-seq samples
Resource: http://amp.pharm.mssm.edu/archs4

Genes (299):
AARD, ABC7-42404400C24.1, AC025335.1, AC073465.3, AC092570.3, AC104389.1, AC110926.4, AC127070.1, AC156455.2, AC255361.1, ACKR1, ACKR2, ACVRL1, ADAM10, ADAMTS4, ADCY4, ADGRF5, ADGRL4, AFAP1L1, AKAP17BP, AMD1P4, ANXA3, AP006285.1, AP006285.2, AP4S1,
APCDD1, APLN, APLNR, APOLD1, ARF6, ARHGAP29, ARHGEF15, ASB18, BCL6B, BMPR2, BMX, BNIP3P28, BTNL9, C16orf95, C1GALT1, C2CD4B, C2orf92, C4orf36, CA5A, CABP4, CALCRL, CAV2, CCL14, CD300LG, CD34,
CD93, CDC42, CDC42BPA, CDH13, CDH5, CEACAM19, CFAP97D1, CGNL1, CLDN5, CLEC14A, CLEC1A, CNKSR3, CRHBP, CSNK1A1, CTD-2410N18.1, CTD-2521M24.4, CTD-3105H18.14, CTTNBP2NL, DAAM1, DCBLD1, DIPK2B, DLC1, DLL4, DNAJC3, DOCK6,
DOCK9, DYRK4, ECSCR, EDN1, EFEMP1, EFNB2, EGFL7, ELK3, EMCN, EMP2, ENPP1, EOGT, EPAS1, EPHX4, ERG, ESAM, ESM1, F2RL2, F2RL3, FAM124B, FAM43A, FBLIM1, FCN3, FFAR4, FGD5,
FKBP1C, FLI1, FLT1, FLT4, FTLP2, FZD4, GAN, GAPDHP59, GARRE1, GEMIN6, GJA4, GJA5, GLTP, GNG11, GPIHBP1, GPR4, GPX1P2, GSDMA, GSG1, HAS2, HCAR1, HES2, HHIP, HSPA12B, HSPG2,
HTR1B, HYAL2, ICAM2, ITM2A, ITPRIPL2, IZUMO2, JAG2, JCAD, KANK3, KCNG4, KCNH6, KDR, KIR3DX1, KLF8, LAMA4, LDB2, LDHBP1, LDLRAD2, LIMCH1, LRRC32, LRRC36, LXN, LYPD5, LYVE1, MAST4,
MCAM, MECOM, MEIS1, MKRN9P, MMP28, MMRN1, MPV17L, MRI1, MRPS17P1, MSTO2P, MYCT1, NOS1, NOS3, NOSTRIN, NOTCH4, NOX4, NPFFR1, NPR1, OTUD6A, PALMD, PAN3, PCDH12, PDCD6IPP2, PDE4C, PDGFB,
PDZD2, PEAR1, PECAM1, PGF, PHACTR2, PIK3C2B, PKD1L2, PLXND1, PPFIBP1, PPP1CB, PPP1R13L, PRCP, PRND, PROCR, PRR19, PRSS27, PRXL2A, PRXL2C, PTCHD4, PTGES3L, PTPRB, RAB11A, RAB3D, RABEPK, RALB,
RAMP2, RANP8, RAP1GDS1, RAP2B, RASGRP3, RASIP1, RBMS2, RDX, RGS5, RHOB, RHOJ, RILPL1, RNF19BPY, RNF217, ROBO4, RP1-37E16.12, RP11-15G8.1, RP11-270M14.1, RP11-307A17.2, RP11-309P22.1, RP11-483G21.3, RP11-515E23.1, RP11-520H14.1, RP11-551L14.4, RP11-566K19.12,
RP11-58E21.1, RP11-644F5.10, RP11-673E1.3, RP11-674I16.1, RP11-689J19.1, RP11-70F11.2, RP11-74M13.4, RP11-77H9.1, RP4-796I17.5, RP5-1000K24.2, RP5-1198O20.5, RPL13AP2, RPL15P1, RPL19P13, RPL35AP19, RPL3P8, RPL7P58, RPS11P6, RPS7P5, SAR1A, SASH1, SCARF1, SDCBP, SELE, SEMA3G,
SERINC5, SHANK3, SHE, SHROOM4, SLC36A2, SLC48A1, SLCO2A1, SMAGP, SOX17, SOX18, SRARP, STC1, STRN3, SULT1C4, TBL1XR1, TBXA2R, TEK, TFPI, TGFBR2, THBD, THSD1, TIE1, TIPE3, TJP1, TM4SF18,
TMCO4, TMEM100, TMEM213, TMEM255B, TMEM266, TRAPPC2, TRIM5, TRIM7, TSLIG3C, UBE2B, UQCRHL, USHBP1, VN1R7P, VWF, WNT9B, WWTR1, XKR5, YWHAQP5, ZC3H12D, ZNF383, ZNF556, ZNF665, ZNF90P3, ZNF99
